# guanosine catabolic process

Organism: Gallus gallus
Source: Gene Ontology annotations
Aspect: biological process
Evidence codes: IBA biological aspect of ancestor

The chemical reactions and pathways resulting in the breakdown of guanine, guanine riboside, a nucleoside with a wide species distribution.

Genes annotated directly (1):
- PNP (purine nucleoside phosphorylase): involved in, IBA

Identifier: GO:0046115
Synonyms: guanosine breakdown; guanosine catabolism; guanosine degradation
Parent terms: is a guanosine metabolic process; is a guanosine-containing compound catabolic process
